Organism: Homo sapiens
Source: Enrichr library Rummagene signatures
Set type: gene sets mined from supplementary tables of open-access papers
Resource: https://rummagene.com/

Labelled down (11):
- MTR (5-methyltetrahydrofolate-homocysteine methyltransferase)
- ADK (adenosine kinase)
- PIK3CD (phosphatidylinositol-4,5-bisphosphate 3-kinase catalytic subunit delta)
- SMAD7 (SMAD family member 7)
- NEURL4 (neuralized E3 ubiquitin protein ligase 4)
- WTIP (WT1 interacting protein)
- NPLOC4 (NPL4 homolog, ubiquitin recognition factor)
- FAM114A2 (family with sequence similarity 114 member A2)
- SNX11 (sorting nexin 11)
- PTDSS1 (phosphatidylserine synthase 1)
- PGAP3 (post-GPI attachment to proteins phospholipase 3)

Set: PMC7068695-Supplementary Data6.xls-down Cancer Vs inflammation-Unnamed 13
Study: PMC7068695
